PMC5972004-NIHMS70782-supplement-Supplementary tables.xlsx-ST12-Unnamed 3 KLF6
Homo sapiens, Enrichr library Rummagene transcription factors

Study: PMC5972004
Set type: gene sets mined from supplementary tables of open-access papers
Resource: https://rummagene.com/

Genes (13):
- ADAMTS8 (ADAM metallopeptidase with thrombospondin type 1 motif 8)
- ADM (adrenomedullin)
- EBF1 (EBF transcription factor 1)
- FGF5 (fibroblast growth factor 5)
- GOSR2 (golgi SNAP receptor complex member 2)
- HOXA3 (homeobox A3)
- MECOM (MDS1 and EVI1 complex locus)
- NFAT5 (nuclear factor of activated T cells 5)
- NOS3 (nitric oxide synthase 3)
- OR5B12 (olfactory receptor family 5 subfamily B member 12)
- RGL3 (ral guanine nucleotide dissociation stimulator like 3)
- SETBP1 (SET binding protein 1)
- SH2B3 (SH2B adaptor protein 3)
